Organism: Homo sapiens
Source: Harmonizome dataset GO Biological Process Annotations 2023
Set type: biological process
Association: gene-biological process associations from curated gene annotations
Measurement: association by literature curation

Genes (15):
ATF4 BMP2 CREB3 DLX5 GARS1 HIF1A NFE2L2 RBPJ RELA RUNX2 SMAD4 SMAD5 SMAD9 VEGFA XBP1

Gene set: positive regulation of transcription from RNA polymerase II promoter involved in cellular response to chemical stimulus
Any positive regulation of transcription from RNA polymerase II promoter that is involved in cellular response to chemical stimulus. (Gene Ontology, GO_1901522)
Link: http://amigo.geneontology.org/amigo/term/GO_1901522
